pigment granule aggregation in cell center (GO:0051877)
Homo sapiens, miEAA, GO Annotations indirect mature

microRNAs (27):
hsa-let-7b-5p, hsa-miR-140-3p, hsa-miR-192-5p, hsa-miR-204-5p, hsa-miR-211-5p, hsa-miR-215-5p, hsa-miR-221-3p, hsa-miR-222-3p, hsa-miR-224-3p, hsa-miR-3124-3p, hsa-miR-3692-3p, hsa-miR-374c-3p, hsa-miR-412-3p, hsa-miR-4287, hsa-miR-4469, hsa-miR-4639-3p, hsa-miR-4685-3p, hsa-miR-4694-3p, hsa-miR-4778-3p, hsa-miR-522-3p, hsa-miR-6079, hsa-miR-671-5p, hsa-miR-6754-3p, hsa-miR-6828-5p, hsa-miR-6837-3p,
hsa-miR-6867-3p, hsa-miR-7113-3p
